Disease: familial partial lipodystrophy
Species: Mus musculus
Database: Alliance of Genome Resources disease annotations
Description: A partial lipodystrophy characterized by abnormal subcutaneous adipose tissue distribution beginning in late childhood or early adult life.
Identifier: DOID:0050440
Synonyms: familial partial lipodystrophies; Koberling Dunnigan Syndrome; reverse partial lipodystrophies; reverse partial lipodystrophy
Parent terms: is a partial lipodystrophy
Child terms with annotated genes: familial partial lipodystrophy type 2 (3); familial partial lipodystrophy type 5 (1); familial partial lipodystrophy type 3 (1); familial partial lipodystrophy type 4 (1); familial partial lipodystrophy type 6 (1); familial partial lipodystrophy type 1 (1)
Evidence codes: IEA electronic annotation; TAS traceable author statement

Associated genes (6):
- Adra2a (adrenergic receptor, alpha 2a): implicated via orthology, IEA based on ADRA2A (Hsa)
- Cav1 (caveolin 1, caveolae protein): implicated via orthology, IEA based on CAV1 (Hsa)
- Lmna (lamin A): implicated via orthology, IEA based on LMNA (Hsa)
- Plaat3 (phospholipase A and acyltransferase 3): implicated via orthology, IEA based on PLAAT3 (Hsa)
- Pparg (peroxisome proliferator activated receptor gamma): implicated, TAS (Pparg<tm2(tTA)Yba>) PMID:17921248; TAS (Pparg<tm3(tTA)Yba>) PMID:17921248
- Zmpste24 (zinc metallopeptidase, STE24): implicated, TAS (Zmpste24<tm1Otin>) PMID:11923874

Shown not to apply (2):
- Lmna : not implicated, TAS (Lmna<tm1Stw>) PMID:11855819
- Pparg : not implicated, TAS (Pparg<tm1Rev>) PMID:10675354; TAS (Pparg<tm1Mae>) PMID:15254591; TAS (Pparg<tm1Avp>) PMID:17003330

Further genes annotated to more specific terms (6):
Cidec Lipe Lmnb1 Lmnb2 Notch3 Plin1
